# Gpm6b

Organism: Mus musculus
Source: miEAA, miRTarBase mature

microRNAs (7):
- mmu-miR-17-5p
- mmu-miR-181a-5p
- mmu-miR-190a-5p
- mmu-miR-30e-5p
- mmu-miR-324-3p
- mmu-miR-335-3p
- mmu-miR-362-5p
